# multiple congenital anomalies-hypotonia-seizures syndrome 4

Organism: Xenopus tropicalis
Source: Alliance of Genome Resources disease annotations
Evidence codes: IEA electronic annotation

A multiple congenital anomalies-hypotonia-seizures syndrome characterized by onset in the first months of life of refractory seizures and severe global developmental delay that has material basis in homozygous or compound heterozygous mutation in the PIGQ gene on chromosome 16p13.3.

Associated genes (1):
- pigq (phosphatidylinositol glycan anchor biosynthesis class Q): implicated via orthology, IEA based on PIGQ (Hsa)

Identifier: DOID:0112213
Synonyms: DEE77; developmental and epileptic encephalopathy 77; early infantile epileptic encephalopathy 77; EIEE77; glycosylphosphatidylinositol biosynthesis defect 19; GPIBD19
Parent terms: is a early infantile epileptic encephalopathy; is a autosomal recessive disease; is a multiple congenital anomalies-hypotonia-seizures syndrome; is a developmental and epileptic encephalopathy; is a Glycosylphosphatidylinositol Deficiency
